Curated gene-disease associations, Comparative Toxicogenomics Database
Organism: Homo sapiens

OSTEOGENESIS IMPERFECTA, TYPE XII: SP7 (OMIM 613849)
OSTEOGENESIS IMPERFECTA, TYPE XIII: BMP1 (OMIM 614856)
OSTEOGENESIS IMPERFECTA, TYPE XIV: TMEM38B (OMIM 615066)
OSTEOGENESIS IMPERFECTA, TYPE XV: WNT1 (OMIM 615220)
OSTEOGENESIS IMPERFECTA, TYPE XVII: SPARC (OMIM 616507)
OSTEOPETROSIS, AUTOSOMAL RECESSIVE 2: TNFSF11 (OMIM 259710)
OSTEOPETROSIS, AUTOSOMAL RECESSIVE 8: SNX10 (OMIM 615085)
OTOSPONDYLOMEGAEPIPHYSEAL DYSPLASIA, AUTOSOMAL RECESSIVE: COL11A2 (OMIM 215150)
OVARIAN DYSGENESIS 1: FSHR (OMIM 233300)
OVARIAN DYSGENESIS 3: PSMC3IP (OMIM 614324)
OVARIAN DYSGENESIS 4: MCM9 (OMIM 616185)
Obesity, Abdominal: HSD11B1 (PMID 15199296)
Obesity, Hyperphagia, and Developmental Delay: NTRK2 (OMIM 613886)
Obstetric Labor, Premature: CCL2 (PMID 18606702); IL6 (PMID 20610570, 22122352)
Occipital horn syndrome: ATP7A (OMIM 304150)
Ocular Albinism type 1: GPR143 (OMIM 300500)
Oculoauricular Syndrome: FADD (PMID 17656375); HMX1 (PMID 19379485)
Oculocerebrorenal Syndrome: OCRL (PMID 9430698)
Oculocutaneous Albinism, Type IV: SLC45A2 (OMIM 606574)
Oculocutaneous albinism type 1: TYR (PMID 11781109)
Oculocutaneous albinism type 1B: TYR (OMIM 606952)
Oculocutaneous albinism type 2: MC1R (OMIM 203200); OCA2 (OMIM 203200)
Oculodentodigital Dysplasia: GJA1 (PMID 12457340, 15879313, 16155213, 16211004, 16378922)
Oculodentodigital Dysplasia, Autosomal Recessive: GJA1 (OMIM 257850)
Oculodigitoesophagoduodenal syndrome: MYCN (PMID 19852433, 21532573)
Oculomaxillofacial dysostosis: SPECC1L (OMIM 600251)
Oculootoradial syndrome: SALL4 (OMIM 147750)
Oculopalatoskeletal syndrome: COLEC11 (PMID 21258343); MASP1 (PMID 21258343)
Odontoonychodermal dysplasia: WNT10A (OMIM 257980)
Oguchi disease: GRK1 (OMIM 613411); SAG (PMID 7670478, 9565049)
Olfaction Disorders: GRIA1 (PMID 34624383); GRIA2 (PMID 34624383); LPAR1 (PMID 11087877)
Oligodontia-Colorectal Cancer Syndrome: AXIN2 (OMIM 608615)
Oligomenorrhea: CYP17A1 (PMID 18645707)
Oliver-McFarlane syndrome: PNPLA6 (OMIM 275400)
Omodysplasia type 1: GPC6 (PMID 19481194)
Oncocytoma, renal: FLCN (PMID 12204536)
Ophthalmoplegia: MGME1 (PMID 23313956); NPC1 (PMID 21273508)
Opisthorchiasis: CYP2A6 (PMID 8896890)
Opitz GBBB Syndrome, X-Linked: MID1 (OMIM 300000)
Opitz-Kaveggia syndrome: CASK (OMIM 300422); FLNA (PMID 17632775); MED12 (PMID 17334363)
